Organism: Homo sapiens
Source: UniBind robust binding sites (part 5 of 5)
Method: ChIP-seq peaks with a well-placed motif match, within 1000 bases of a transcription start site; from most of the collection's experiments

Genes with a site, most supported first, continued:
ZEB2, ENSG00000273537, ENSG00000277444, ENSG00000232606, ENSG00000287115, LOC100420430, ACVR2A, EPC2, LOC105373682, FMNL2, LINC01876, GPD2, PKP4, CCDC148, BAZ2B-AS1, TANK, ENSG00000224467, COBLL1, AC019197.1, SCN9A, B3GALT1-AS1, BBS5, ENSG00000251569, FASTKD1, PPIG,
SSB, METTL5, SP5, LINC01124, CYBRD1, SLC25A12, HAT1, DLX1, ENSG00000288958, ITGA6, ENSG00000232788, MAP3K20, CDCA7, LOC100289479, LINC01305, CIRSR, SCRN3, ATF2, MIR933, AC096649.1, ATP5MC3, LNPK, MTX2, HNRNPA3, AC079305.3,
MIR4444-1, FKBP7, ITPRID2, ENSG00000260742, DNAJC10, ENSG00000224063, ENSG00000226553, ENSG00000290089, NEMP2, NEMP2-DT, MYO1B, MYO1B-AS1, CAVIN2, ENSG00000233766, ENSG00000213946, ENSG00000278406, LINC01790, GTF3C3, PGAP1, ENSG00000291279, NDUFB3, HYCC2, CASP10, TMEM237, AC007279.2,
ALS2, FZD7, AC069148.1, SUMO1, FZD5, PLEKHM3, IKZF2, AC079610.1, FN1, ENSG00000230695, MREG, XRCC5, RPL37A, RPL37A-DT, CXCR2, CATIP-AS1, ENSG00000288819, CTDSP1, WNT10A, MIR3131, ENSG00000290093, STK16, GLB1L, ENSG00000227432, ENSG00000233868,
WDFY1, ENSG00000286239, MRPL44, SERPINE2, CCL20, RPL17P14, LOC124907995, LOC124906135, TRIP12, FBXO36, SP110, SP140L, GCSIR, ENSG00000289018, MIR1244-1, DIS3L2, NGEF, LOC101928881, INPP5D, RN7SL32P, HJURP, COPS8, COPS8-DT, AC112721.2, MIR6811,
ENSG00000222449, PRLH, RAB17, RAB17-DT, SCLY, IFT54, ASB1, AC016999.1, LINC01107, AC145625.2, NDUFA10, BOK, LOC105373974, NEU4, TRIB3, RAD21L1, SDCBP2, SDCBP2-AS1, SNRPB, UBOX5, FASTKD5, LZTS3, ENSG00000289183, SLC4A11, AL109976.1,
SPEF1, LINC01730, AP5S1, PANK2, ENSG00000229539, SMOX, RASSF2, CDS2, LAMP5, ANKEF1, MKKS, JAG1, ENSG00000230990, RNU6-1159P, ENSG00000287410, ENSG00000273998, SNRPB2, AL034428.1, SNORD17, RN7SL14P, ZNF133, SEC23B, DTD1, RNU6ATAC34P, LINC00652,
LCDR, ENSG00000232675, NAA20, RALGAPA2, ENSG00000233492, LINC01432, LINC00656, ENSG00000234832, NAPB, CST12P, CST3, ENSG00000236168, APMAP, AL035661.2, LOC284798, NINL, ENSG00000240108, NCOR1P1, ENSG00000282870, FRG1BP, DEFB115, RNA5SP480, HM13-AS1, BCL2L1, TM9SF4,
POFUT1, PLAGL2, MAPRE1, BPIFB2, CDK5RAP1, ENSG00000288878, ACTL10, EIF2S2, ENSG00000231795, GGT7, MYH7B, GSS, MIR1289-1, ERGIC3, ENSG00000272897, EPB41L1, DLGAP4, RAB5IF, NDRG3, MTCL2, MROH8, RPN2, AL109614.1, TGM2, ENSG00000285144,
LOC149684, SNHG11, RALGAPB, MIR6871, CHD6, LOC124900463, SRSF6, ENSG00000288000, ENSG00000215467, GTSF1L, HNF4A, TTPAL, KCNS1, WFDC5, ENSG00000229900, UBE2C, PLTP, ZNF335, SLC12A5, SLC12A5-AS1, ELMO2, ZNF334, ZMYND8, ENSG00000289848, NCOA3,
AL137078.1, PREX1, B4GALT5, SPATA2, LINC01273, LINC01270, PTPN1, RIPOR3-AS1, PARD6B, ZFP64, ENSG00000235415, PFDN4, MC3R, RTF2, RN7SL170P, CTCFL, VAPB, LINC01711, GNAS, ENSG00000225806, NELFCD, ENSG00000285091, CDH4-AS1, ENSG00000289236, LSM14B,
PSMA7, AL354836.1, RPS21, RPS21-DT, CABLES2, BX640514.1, SLCO4A1-AS1, MRGBP, ENSG00000125514, AL353658.2, EEF1A2, FNDC11, SOX18, MIR6813, LOC102724159, ENSG00000286146, AC018692.1, ENSG00000290523, ABCC13, AJ009632.2, USP25, CXADR, BTG3, C21orf91, LTN1,
CCT8, KRTAP26-1, SCAF4, SYNJ1, PAXBP1-AS1, PAXBP1, EPCIP-AS1, TMEM50B, ENSG00000249209, ENSG00000159216, AF015720.1, CBR3-AS1, DOP1B, MORC3, AP000692.2, ATP5MFP1, TTC3, PIGP, DSCR9, VPS26C, AP001412.1, ETS2, LCA5L, SH3BGR, ABCG1,
AP001625.2, LINC01671, ENSG00000237864, AP001046.1, AP001053.1, CSTB, AP001062.1, AP001063.1, ENSG00000230061, TSPEAR-AS1, ENSG00000236382, PTTG1IP, ENSG00000289009, ITGB2-AS1, ADARB1, BX322557.2, MIR6815, PCBP3, COL6A2, ENSG00000227438, FTCD, AP001469.3, MCM3AP, YBEY, DIP2A,
ENSG00000289421, PRMT2, ENSG00000283023, ENSG00000273244, ENSG00000253460, ENSG00000290931, PEX26, AC016027.1, ENSG00000288683, FAM247B, DGCR5, ESS2, ENSG00000260924, ENSG00000289481, SLC25A1, HIRA, MRPL40, GNB1L, RTL10, ENSG00000289960, TXNRD2, COMT, ARVCF, TANGO2, ENSG00000236540,
AC006547.3, DGCR8, ZDHHC8, PRODHLP, KLHL22, SNAP29, PI4KA, LZTR1, AC002470.1, THAP7, THAP7-AS1, YDJC, SDF2L1, AP000553.9, MAPK1, ZNF280B, ENSG00000274381, ENSG00000226477, GNAZ, RSPH14, RAB36, ENSG00000227755, GUSBP11, ENSG00000290440, C22orf15,
GGT5, ENSG00000225098, SNRPD3, GUCD1, GGT1, LOC124905092, AL049536.1, ENSG00000289489, RNU6-1219P, EMID1, NF2, ZMAT5, UQCR10, AC004882.3, ASCC2, ENSG00000279699, SF3A1, CCDC157, LOC107985579, SEC14L6, ENSG00000237977, RNF185, MIR3928, YWHAH-AS1, ENSG00000234626,
RFPL3S, FBXO7, HMOX1, APOL4, APOL1, MYH9, MYH9-DT, TXN2, Z80897.1, CSF2RB, ENSG00000235237, LOC100506271, PDXP-DT, PDXP, LGALS1, ENSG00000100101, NOL12, BAIAP2L2, ENSG00000291015, KDELR3, CBY1, FAM227A, GTPBP1, APOBEC3A, LOC124905119,
MIR1281, EP300, TOB2, ENSG00000289841, CCDC134, SREBF2, SMIM45, SERHL2, RRP7BP, ARFGAP3, BIK, TSPO, LINC01639, PNPLA3, PARVG, LINC01656, UPK3A, PPARA, TRMU, ENSG00000280312, ENSG00000232897, AL008720.1, ENSG00000288540, ENSG00000288834, ZBED4,
AL671710.1, ALG12, CRELD2, MOV10L1, PANX2, CR559946.1, CR559946.2, DENND6B, PPP6R2, TYMP, LOC124906209, ARL8B, EDEM1, AC026202.2, LOC105376944, LMCD1, ENSG00000227110, RAD18, THUMPD3, AC026191.1, MTMR14, BRPF1, OGG1, CAMK1, RPUSD3,
PRRT3-AS1, BRK1, ENSG00000272410, SEC13, MIR378B, TAMM41, ACTG1P12, CRIP1P1, RPL32, LINC02022, NUP210, HDAC11, HDAC11-AS1, FBLN2, LINC00620, LINC01267, CCDC174, EAF1, METTL6, ENSG00000249786, DPH3, OXNAD1, LINC00690, AC090644.1, TBC1D5,
LOC105376975, ENSG00000213383, KAT2B, UBE2E2, UBE2E2-DT, UBE2E1, ENSG00000223791, THRB, ENSG00000228791, EIF3KP2, TOP2B, MIR4442, OXSM, ENSG00000230465, NEK10, AC099535.2, SLC4A7, AZI2, ZCWPW2, ENSG00000283563, TGFBR2, DYNC1LI1, GLB1, TMPPE, CLASP2,
MLH1, EPM2AIP1, LRRFIP2, ENSG00000290046, GOLGA4, GOLGA4-AS1, CTDSPL, ENSG00000290076, VILL, ACAA1, ACVR2B-AS1, GORASP1, TTC21A, ENSG00000284669, ZNF620, TRAK1, CCK, AC018358.1, NKTR, HIGD1A, ENSG00000280571, ABHD5, TCAIM, AC104187.1, C3orf86P,
ZNF852, ZNF501, ENSG00000224094, SACM1L, ENSG00000230530, ENSG00000188086, MYL3, NBEAL2, SETD2, ENSG00000227398, CDC25A, NME6, ENSG00000289043, CCDC51, TMA7, SLC26A6, IP6K2, PRKAR2A, PRKAR2A-AS1, QRICH1, ENSG00000290315, GPX1, AMT, BSN, BSN-DT,
CDHR4, CAMKV, RBM5, MIR5787, LINC03143, SEMA3B, ENSG00000232352, NPRL2, CYB561D2, ENSG00000272104, TMEM115, HEMK1, AC096920.1, ABHD14A-ACY1, ABHD14A, ENSG00000173366, GLYCTK, SEMA3G, NISCH, STAB1, ITIH1, ITIH3, AC012467.1, SELENOK, ENSG00000289063,
RPL19P2, SLMAP, CFAP20DC, ENSG00000243295, PTPRG, MAGI1, EOGT, ENSG00000244513, SAMMSON, EIF4E3, ENSG00000163602, PPP4R2, ZNF717, ROBO1, CHMP2B, MIR4795, CGGBP1, ZNF654, LOC128031834, C3orf38, ENSG00000283367, ARL13B, PROS1, FILIP1L, TBC1D23,
AC129803.1, TFG, SENP7, RPL24, ENSG00000244119, ZPLD1, ALCAM, CBLB, ENSG00000288848, ENSG00000242759, CD47, LOC124900556, ENSG00000276763, CIP2A, DZIP3, GTPBP8, AC074044.1, ENSG00000251012, ARHGAP31-AS1, TIMMDC1, ENSG00000272662, ADPRH, ENSG00000272967, COX17, GSK3B,
RABL3, GTF2E1, POLQ, CD86, PARP14, SEMA5B, SEC22A, MYLK, ENSG00000242001, LOC105374088, ZXDC, CHST13, MGLL, RUVBL1-AS1, GATA2, ENSG00000290241, ISY1, ISY1-RAB43, ENSG00000288996, EFCAB12, MBD4, IFT122, PLXND1, COL6A5, ATP2C1,
ASTE1, NEK11, ENSG00000289118, STAG1, STAG1-DT, ESYT3, FOXL2, FOXL2NB, BPESC1, RASA2, GRK7, LINC02032, AC093001.2, WWTR1, WWTR1-AS1, PFN2, TSC22D2, LOC101928105, ENSG00000276055, P2RY1, MME, PLCH1-AS1, PLCH1, MISO1, GMPS,
ENSG00000240875, LEKR1, CCNL1, RNA5SP146, RSRC1, IFT80, SMC4, PPM1L, ENSG00000260572, LINC01192, PDCD10, SERPINI1, MECOM, PRKCI, SKIL, TNIK, ENSG00000279673, ECT2, LOC124900562, KCNMB3, ENSG00000240429, MFN1, GNB4, NDUFB5, MRPL47,
ENSG00000288698, H3P13, DNAJC19, SOX2-OT, AC084211.1, ATP11B, ENSG00000240063, B3GNT5, ENSG00000289859, ENSG00000243584, ABCC5, AP2M1, CAMK2N2, PSMD2, CLCN2, THPO, ENSG00000289500, MAGEF1, LOC107986163, IGF2BP2, NMRAL2P, AHSG, HRGP1, RTP1, CCDC50,
UTS2B, ENSG00000223812, OPA1, EEF1A1P23, ENSG00000229155, CPN2, GP5, ENSG00000231770, ACAP2, TNK2, ENSG00000224614, SDHAP1, RNU7-18P, LINC00885, ENSG00000289219, DYNLT2B, TM4SF19-AS1, ENSG00000272741, RN7SL738P, UBXN7-AS1, NAA50P2, FBXO45, WDR53, AC092933.2, ENSG00000232065,
NRROS, ENSG00000288990, DLG1, DLG1-AS1, AC128709.1, LOC105374308, AC128709.3, AC024560.1, AC024560.5, RPL35A, ENSG00000226435, ENSG00000291192, ENSG00000242686, PCGF3-AS1, IDUA, FGFRL1, ENSG00000273179, CTBP1, AC147067.1, FAM53A, MIR4800, CFAP99, RNF4, ADD1, HTT,
HTT-AS, RGS12, DOK7, ENSG00000250986, MRFAP1, LINC02481, MIR4274, AFAP1-AS1, RNA5SP152, AC105345.1, GPR78, LOC101928532, LOC105369250, RAB28, CC2D2A, ZBED11, ENSG00000288606, ENSG00000250611, ADGRA3, PPARGC1A, ENSG00000289201, CCDC149, STIM2, STIM2-AS1, LINC02506,
KLB, LIAS, RPL9, RNU7-11P, UBE2K, PDS5A, MIR4802, GNPDA2, LOC100419861, CHIC2, ENSG00000287534, EXOC1L, SPMAP2L, YTHDC1, UGT2B4, CSN2, ENAM-AS1, LOC107986208, CXCL3, SCARB2, FAM47E, AC107072.1, ENSG00000233860, RNU6-1187P, FRAS1,
NAA11, ANTXR2, FGF5, THAP9, THAP9-AS1, GPAT3, PTPN13, AFF1, NUDT9, PDLIM5, RAP1GDS1, ENSG00000214559, ENSG00000289532, MIR3684, ADH5, LOC100507053, MANBA, ENSG00000249283, ENSG00000248740, GSTCD, INTS12, PAPSS1, CYP2U1, SEC24B, SEC24B-AS1,
LOC105377366, USP53, ENSG00000178636, ANXA5, BBS12, ENSG00000224786, RPL34P12, LOC124900774, FAT4, ENSG00000223620, SLC25A31, HSPA4L, LOC101927259, AC093916.1, ELF2, ENSG00000288785, NDUFC1, NAA15, ENSG00000201533, LINC02432, USP38, USP38-DT, GYPE, GYPB, GYPA,
OTUD4, SMAD1, ZNF827, PRMT9, NR3C2, AC105343.2, LRBA, RPS3A, SH3D19, TLR2P1, ENSG00000250910, FNIP2, MSMO1, LINC02275, GALNT7, GALNT7-DT, LINC02268, SPATA4, DCTD, WWC2, WWC2-AS2, CDKN2AIP, AC107222.2, AC099343.2, ENSG00000254233,
ENSG00000279460, ENSG00000249520, FRG1, FRG1-DT, LRRC14B, AC122719.2, SLC12A7, ENSG00000188002, SDHAP3, AC025183.3, ENSG00000275733, ENSG00000249808, AC106799.1, AC010634.1, LINC01020, AC010451.1, LINC02145, MED10, ENSG00000287031, UBE2QL1, LOC105374642, AC122710.1, MTRR, FASTKD3, AC116361.1,
ENSG00000279264, ENSG00000278874, CMBL, LINC02213, ENSG00000250576, ENSG00000288967, OTULIN, OTULIN-DT, ZNF622, ENSG00000289112, C5orf22, GOLPH3, ENSG00000272086, RNU6-1079P, TARS1, ENSG00000249572, ENSG00000249360, AC034232.2, AMACR, ENSG00000289791, RAI14, AC025754.1, NUP155, AC008964.1, PRKAA1,
ENSG00000288911, OXCT1, ENSG00000248668, AC008875.3, ENSG00000177738, ENSG00000251131, ANXA2R, ANXA2R-AS1, TMEM267, AC114956.3, MRPS30, PELO-AS1, ITGA2, ITGA2-AS1, ARL15, ENSG00000288957, LOC124900976, SLC38A9, IL6ST, IL6ST-DT, GPBP1, PDE4D, PDE4D-AS1, DEPDC1B, ENSG00000287434,
SMIM15, ENSG00000251279, ENSG00000217416, SREK1IP1, CWC27, PPWD1, CENPK, NLN, SGTB, PIK3R1, ENSG00000248884, MARVELD2, GTF2H2C, BDP1, ENSG00000285804, RPL7P22, TNPO1, FOXD1, LINC01332, HEXB, ENSG00000289535, ENSG00000242198, CERT1, POLK, ANKDD1B,
S100Z, WDR41, TENT2, SERINC5, ENSG00000288741, ENSG00000289317, FAM151B, FAM151B-DT, MSH3, DHFR, RASGRF2, AC026726.1, RPS23, COX7C, CETN3, CETN3-AS1, ADGRV1, ARRDC3, NR2F1, ENSG00000250362, ELL2, AC104123.1, AC020900.1, ERAP1, CTBP2P4,
RGMB, RGMB-AS1, MACIR, NUDT12, FBXL17, ENSG00000286503, ENSG00000271849, TSLP, AC010468.2, NREP, DCP2, TRIM36, PGGT1B, AC008494.3, CCDC112, LOC105379130, AC010267.1, DMXL1, ENSG00000249494, TNFAIP8, PRR16, SNX2, CEP120, ENSG00000242814, LINC02240,
ALDH7A1, SLC12A2, SLC12A2-DT, LYRM7, CDC42SE2, RAPGEF6, PDLIM4, LINC02863, KIF3A, SEPTIN8, SHROOM1, LEAP2, LOC105379178, ENSG00000280104, VDAC1, AC008608.2, PITX1-AS1, AC008406.3, MACROH2A1, AC026691.1, TGFBI, GFRA3, ENSG00000120709, EGR1, ENSG00000289267,
SIL1, UBE2D2, CXXC5, CXXC5-AS1, CYSTM1, ANKHD1, SRA1, RELL2, ARAP3, ENSG00000289478, SPRY4, LINC01844, ENSG00000201423, RPL35AP17, ENSG00000239602, SPINK9, GRPEL2, ENSG00000285736, CSNK1A1, CAMK2A, RBM22, ENSG00000289970, GM2A, MFAP3, FAM114A2,
GALNT10, SAP30L, SAP30L-AS1, MRPL22, HAVCR2, MED7, ADAM19, EBF1, LINC02202, ENSG00000279204, UBLCP1, ENSG00000288764, TTC1, PTTG1, MIR3142HG, ENSG00000253858, ENSG00000253348, FGF18, SNORA74B, MIR8056, LINC01484, CPEB4, NSG2, RN7SKP148, THOC3,
KIAA1191, CDHR2, LMAN2, RGS14, GRK6, PRR7, ENSG00000246334, PDLIM7, DOK3, N4BP3, RMND5B, PHYKPL, COL23A1, CLK4, HNRNPH1, LINC00847, HEIH, LINC01962, ENSG00000250222, AC008443.4, RACK1, SNORD95, ENSG00000233937, AC008443.3, DUSP22,
ENSG00000287265, FOXQ1, GMDS, GMDS-DT, ENSG00000230438, SERPINB9, ENSG00000232999, SERPINB6, LINC01011, ENSG00000229282, ENSG00000288840, PSMG4, SLC22A23, RPS25P7, AL138831.2, ENSG00000288904, CDYL, AL031123.5, ENSG00000288860, RREB1, SNRNP48, BLOC1S5, BLOC1S5-TXNDC5, EEF1E1, LOC105374910,
ENSG00000265818, ENSG00000285219, SYCP2L, TMEM170B, PHACTR1, GFOD1, ENSG00000237786, MCUR1, AL022396.1, ENSG00000234261, DTNBP1, GMPR, ATXN1, ENSG00000229931, KDM1B, RNF144B, ENSG00000287483, ENSG00000289981, CDKAL1, MRS2, CARMIL1, SLC17A2, H4C3, H2BC6, ENSG00000283064,
H2BC8, H2AC8, ENSG00000289447, LOC101928743, LINC00240, GUSBP2, ENSG00000287966, H2BC12, LINC01012, H2BC14, H2AC14, ZKSCAN8, ZSCAN9, ENSG00000224157, LINC01015, GABBR1, TRIM15, PPP1R18, NRM, MDC1, IER3, HCG20, DDR1, MICA-AS1, MICA,
MICB, NFKBIL1, ATP6V1G2, ATP6V1G2-DDX39B, AIF1, PRRC2A, ENSG00000289375, CSNK2B, GPANK1, DDAH2, MSH5, CLIC1, MSH5-SAPCD1, LSM2, HSPA1A, HSPA1L, SNORD48, SNHG32, C2, EHMT2, ENSG00000244255, FKBPL, PRRT1, AL662884.1, GPSM3,
PSMB8-AS1, PSMB8, TAP1, AL645941.1, AL645941.3, HSD17B8, HCG25, ENSG00000289975, VPS52, RPS18, RGL2, ENSG00000289100, ZBTB22, PHF1, HMGA1, ENSG00000288879, PACSIN1, SNRPC, BLTP3A, KCTD20, PXT1, SRSF3, CDKN1A, DINOL, C6orf89,
PIM1, ENSG00000220076, KCNK5, OARD1, TREML2, TFEB, ENSG00000124593, FRS3, PRICKLE4, CIMIP3, GUCA1ANB-GUCA1A, GNMT, CUL7, MRPL2, KLC4, PTK7, ENSG00000272170, DNPH1, DLK2, MAD2L1BP, GTPBP2, MRPS18A, LOC124901321, ENSG00000237530, RPL36P10,
CD2AP, ENSG00000270761, CENPQ, MMUT, LOC100505985, PAQR8, CILK1, RN7SL244P, ENSG00000146147, DST, BEND6, KIAA1586, LINC00680, LOC101927293, ENSG00000283352, ENSG00000262651, ADGRB3, LMBRD1, FAM135A, FAM135A-AS1, MEI4, IRAK1BP1, LCA5, AL391840.3, SH3BGRL2,
TTK, LINC02542, PGM3, RWDD2A, ME1, ENSG00000237874, CYB5R4, TBX18, SLC35A1, RNU6-444P, LOC124901358, LYRM2, CASP8AP2, BACH2, ENSG00000260271, MANEA, MANEA-DT, KLHL32, POU3F2, MIR548AI, COQ3, USP45, LIN28B-AS1, ENSG00000290011, PRDM1,
RNU6-527P, RTN4IP1, QRSL1, ENSG00000289020, CD24, OSTM1, SNX3, ENSG00000286562, FOXO3, ENSG00000233908, MICAL1, WASF1, CDC40, FYN, NT5DC1, LOC124901385, RSPH4A, MCM9, AL137009.1, RNF217, TPD52L1, HINT3, CENPW, ENSG00000219284, AL583803.1,
SMLR1, EPB41L2, ENSG00000289262, VNN3P, SNORD101, TBPL1, LOC128092253, SLC2A12, SGK1, MYB, AHI1, AHI1-DT, PDE7B-AS1, BCLAF1, LOC124901408, MAP3K5, PEX7, HEBP2, ENSG00000215878, CCDC28A, CCDC28A-AS1, REPS1, HECA, CITED2, ENSG00000288714,
ENSG00000234147, ADGRG6, HIVEP2, ENSG00000229017, ENSG00000217495, PEX3, ADAT2, RNA5SP221, FUCA2, PHACTR2, PLAGL1, ENSG00000276680, HYMAI, LOC100131041, STXBP5-AS1, SASH1, TAB2, KATNA1, RAET1E, ENSG00000216621, ULBP1, ENSG00000213091, AL355497.2, IYD, LINC02840,
MTRF1L, CNKSR3, LOC101928868, ENSG00000288520, DYNLT1, LINC02901, RSPH3, TAGAP-AS1, TAGAP, ENSG00000288845, AIRN, SFT2D1, LOC100289495, RPS6KA2, CEP43, Z94721.1, ENSG00000272980, Z94721.3, ERMARD, DYNLT2, AL603783.1, PDCD2, LOC101929692, LOC105375115, FAM20C,
PRKAR1B-AS2, SUN1, ADAP1, CHLSN, TMEM184A, ENSG00000205971, LFNG, BRAT1, RN7SKP130, SDK1, RBAK, RBAK-RBAKDN, ACTB, CCZ1, RN7SL851P, RAC1, DAGLB, ZDHHC4, LOC124901582, ZNF316, ALG1L5P, MIOS, ENSG00000272894, GLCCI1, ENSG00000233108,
AC007128.2, NXPH1, ENSG00000283117, TMEM106B, VWDE, ANKMY2, BZW2, TSPAN13, SP8, KLHL7, ENSG00000230658, NUP42, ENSG00000289109, PALS2, CBX3, HNRNPA2B1, LINC03095, HOXA4, HOXA5, TAX1BP1, TAX1BP1-AS1, ENSG00000235669, ENSG00000227014, NOD1, GGCT,
AC018637.1, BBS9, RP9, DPY19L1, ANLN, MATCAP2, STARD3NL, YAE1-DT, YAE1, RNU6-719P, CDK13, ENSG00000259826, LINC01448, PSMA2, MRPL32, ENSG00000256646, RPL18AP10, STK17A, COA1, BLVRA, POLR2J4, ENSG00000273432, ENSG00000290872, POLM, TMED4,
AC004938.2, OGDH, PURB, AC004854.2, SNHG15, SNORA9, RAMP3, ENSG00000290107, SEPTIN7P2, ENSG00000291208, UPP1, FIGNL1, ENSG00000290114, DDC, LINC01446, AC092848.1, MRPS17, ENSG00000230796, ENSG00000227910, ENSG00000287588, CCT6P1, LINC03006, CCT6A2P, KCTD7, ENSG00000284461,
LOC100996437, ENSG00000289177, GTF2IRD1P1, ENSG00000291153, PMS2P4, CALN1, TYW1B, NSUN5P2, LOC124901671, GTF2IP4, SPDYE10, BCL7B, STX1A, ABHD11, CLDN4, EIF4H, RFC2, CLIP2, ENSG00000287815, GTF2I, CASTOR2, RCC1L, NSUN5P1, ENSG00000242073, POM121C,
PMS2P3, CCL24, RHBDD2, POR, MIR4651, SNORA14A, STYXL1, MDH2, ENSG00000289059, ZP3, SSC4D, POMZP3, RSBN1L, APTR, RPL13AP17, MAGI2-AS3, HGF, ELAPOR2, DMTF1, DMTF1-AS1, RUNDC3B, ENSG00000105793, ENSG00000280440, MTERF1, LOC112267986,
AKAP9, ANKIB1, KRIT1, ENSG00000285953, ENSG00000289027, PEX1, RBM48, GNGT1, PON2, DYNC1I1, SDHAF3, ASNS, BAIAP2L1, KPNA7, ARPC1B, PDAP1, BUD31, PTCD1, CPSF4, ZNF789, ZNF394, ZKSCAN5, ZNF655, ENSG00000272647, ZSCAN25,
TRIM4, LOC105375423, ZKSCAN1, ZSCAN21, COPS6, MIR25, MIR93, MIR106B, AP4M1, MBLAC1, AC073842.2, AC073842.1, TRAPPC14, PVRIG, ENSG00000184414, ENSG00000289886, PCOLCE, TFR2, ACTL6B, GIGYF1, EPO, EPHB4, MOGAT3, ENSG00000278586, ENSG00000270249,
NAPEPLD, ENSG00000228393, AC005050.3, DUS4L, COG5, DUS4L-BCAP29, BCAP29, AC004839.2, LAMB1, DOCK4, ZNF277, ENSG00000279288, ENSG00000275359, ENSG00000277583, ST7-AS1, ENSG00000273571, ENSG00000273596, ENSG00000288635, CPED1, FEZF1-AS1, CADPS2, IQUB, POT1, ENSG00000224897, ZNF800,
ARF5, SND1, ENSG00000240790, ENSG00000289434, METTL2B, CALU, TSPAN33, NRF1, AC078846.1, ENSG00000270992, ENSG00000223436, EXOC4, AC008154.1, CALD1, AC083870.1, AC083862.2, STMP1, CREB3L2, TRIM24, ZC3HAV1, PARP12, RNU1-58P, SLC37A3, BRAF, MRPS33,
TMEM139, ARHGEF5, ENSG00000244479, ENSG00000284644, TPK1, LOC392145, EZH2, RNY1, ZNF425, RN7SL521P, ENSG00000231397, ZNF767P, AC004877.1, ACTR3C, LRRC61, ENSG00000188707, LOC728743, GIMAP8, GIMAP6, KCNH2, ABCB8, CDK5, TMUB1, RHEB, GALNT11,
XRCC2, ENSG00000289248, LOC105375587, RNF32, RNF32-DT, NCAPG2, DYNC2I1, AC004863.1, AC007269.1, ENSG00000254104, AC100797.1, AC018398.1, DEFA4, PRAG1, TDH, CTSB, LONRF1, ENSG00000253257, RNA5SP255, ADAM24P, SLC7A2, PDGFRL, MTUS1, MTUS1-DT, PCM1,
PSD3, XPO7, DMTN, FHIP2B, BMP1, BIN3, EGR3, LOC105379321, RHOBTB2, TNFRSF10D, AC100861.2, LOC124900262, ENSG00000271118, CLU, ESCO2, RNU6-1276P, PBK, LOC100130612, SCARA5, ELP3, FBXO16, EXTL3, INTS9, HMBOX1, KIF13B,
LOC107986935, DCTN6, DCTN6-DT, POFUT3, RPL23P10, LINC01605, LINC03042, GOLGA7, ANK1, ENSG00000289514, THAP1, ENSG00000286837, RNF170, HOOK3, MIR4469, RNA5SP531, RB1CC1, ENSG00000288818, RGS20, TCEA1, ENSG00000270275, TGS1, TMEM68, LYN, CHCHD7,
PLAG1, CA8, AC113143.3, GGH, ENSG00000253800, ARMC1, PDE7A, ENSG00000272192, VXN, VCPIP1, C8orf44-SGK3, CSPP1, COPS5, TRAM1, LACTB2-AS1, ENSG00000253564, AC103952.1, CASC9, HNF4G, CHMP4C, AC011773.1, RBIS, RIPK2, PARAIL, OSGIN2,
TMEM64, LOC124906712, C8orf88, PIP4P2, OTUD6B, OTUD6B-AS1, LRRC69, RUNX1T1, FLJ46284, TRIQK, PDP1, MIR378D2HG, MIR378D2, FSBP, VIRMA, VIRMA-DT, ESRP1, INTS8, TP53INP1, MATN2, RPL30, ENSG00000288752, STK3, RNF19A, ENSG00000253395,
NACA4P, AP001208.1, AZIN1, ENSG00000289653, ENSG00000253320, ZFPM2, LINC01608, ZHX2, AC016405.2, ENSG00000272384, LOC124902013, KLHL38, TMEM65, LINC00964, NSMCE2, WASHC5, ENSG00000253438, LINC02912, ENSG00000229140, CYRIB, ENSG00000253720, LOC124902026, ASAP1, KCNQ3, HPYR1,
DNAAF11, PTK2, DENND3, DENND3-AS1, SLC45A4, ASTILCS, ENSG00000289338, AC134682.1, ARC, ENSG00000253196, ZFP41, GLI4, ZC3H3, RN7SKP175, AC067930.8, GSDMD, MROH6, NAPRT, ENSG00000279605, GFUS, SCRIB, MIR6846, EXOSC4, AC109322.1, MIR6847,
ENSG00000290230, CYC1, SHARPIN, MAF1, HGH1, MROH1, DGAT1, SLC39A4, TONSL, FOXH1, ZNF251, ZNF7, COMMD5, ZNF252P-AS1, ZNF252P, KANK1, LOC124902108, GLIS3, ENSG00000228322, CDC37L1, CDC37L1-DT, AK3, AL353151.2, MIR101-2, AL158147.1,
RIC1, INCR1, ERMP1, GLDC, MAHAC, LINC02851, LURAP1L-AS1, MPDZ, AL162386.2, AL137017.1, ENSG00000237137, FREM1, LINC03041, MTAP, ENSG00000264545, MOB3B, ENSG00000285103, ACO1, TOPORS, ENSG00000288684, SPINK4, AQP7, LOC105376020, SUGT1P1, NUDT2,
KIF24, DNAI1, FAM219A, LOC730098, AL162231.2, ENSG00000261215, FANCG, PIGO, PIGO-AS1, RUSC2, GBA2, RGP1, SPAG8, OR13J1, MELK, ENSG00000288571, RNU6-677P, AL513165.1, TRMT10B, DCAF10, ENSG00000291061, ENSG00000180071, ENSG00000204860, RNU6-765P, ENSG00000229273,
GLIDR, ENSG00000278077, ENSG00000288225, AL627230.1, FAM27B, PABIR1, ENSG00000285130, TJP2, APBA1, PTAR1, SMC5, ENSG00000268364, LINC01504, GNAQ, CEP78, ENSG00000289440, TLE1, TLE1-DT, UBQLN1, UBQLN1-AS1, KIF27, GAS1, GAS1RR, DAPK1, ENSG00000289123,
AUH, ROR2, CENPP, NOL8, ASPN, ZNF484, SUSD3, ENSG00000289031, PHF2, PTPDC1, ZNF169, LINC02603, PCAT7, ENSG00000229345, ERCC6L2-AS1, ERCC6L2, HABP4, PRXL2C, AL590705.1, ENSG00000254483, SUGT1P4-STRA6LP, ENSG00000254633, TDRD7, AL512590.3, NANS,
CORO2A, TBC1D2, TGFBR1, SEC61B, ALG2, STX17, ENSG00000255145, ERP44, INVS, SMC2, OR13F1, NIPSNAP3B, CT70, TMEM245, SUSD1, ENSG00000225513, KIAA1958, ENSG00000230185, SLC31A2, WDR31, ALAD, ENSG00000227482, AKNA, AL138895.1, LOC105376244,
MEGF9, FBXW2, B3GALT9, STOM, LOC102723324, RN7SL187P, NDUFA8, MORN5, PDCL, RC3H2, NEK6, WDR38, SCAI, GAPVD1, ENSG00000229582, AL356309.1, ZBTB43, ZBTB34, ZNF79, TOR2A, SH2D3C, ST6GALNAC6, ST6GALNAC6-1, PIP5KL1, DPM2,
EEIG1, MIR199B, MIR3154, GOLGA2, SWI5, TRUB2, COQ4, SLC27A4, URM1, DYNC2I2, SET, PKN3, ENDOG, SPOUT1, SH3GLB2, MIGA2, AL353803.2, ASB6, UBE2V1P4, ENSG00000224988, FNBP1, AL136141.1, ABL1, LOC128092248, QRFP,
ENSG00000236658, NUP214, AL157938.4, ENSG00000289000, MED27, SETX, DBH, VAV2, AL390778.2, OBP2A, LINC01502, PAEPP1, SOHLH1, CAMSAP1, ENSG00000238058, DKFZP434A062, SNAPC4, SEC16A, C9orf163, NALT1, MIR4674, TMEM141, ENSG00000272896, ENSG00000272679, ENSG00000273066,
RABL6, AJM1, NPDC1, GRIN1, TPRN, TMEM203, NDOR1, STPG3, NELFB, BX255925.4, NRARP, ZMYND19, EHMT1, ARRDC1-AS1, AL672277.1, ENSG00000169093, ENSG00000169084, ZBED1, CD99P1, MIR6089, LINC03112, CD99, ARSL, PRKX, PNPLA4,
ENSG00000285679, ENSG00000282300, AC003666.1, HCCS, HCCS-DT, TMSB4X, RAB9A, OFD1, TRAPPC2, ASB9, ACE2, ACE2-DT, CA5B, SCML2, CDKL5, PDHA1, ACOT9, ZFX, ZFX-AS1, AL592164.2, PINCR, MAOA, INE1, ARAF, ENSG00000289890,
SYN1, ZNF182, SPACA5, PORCN, PORCN-DT, WAS, HDAC6, SLC35A2, RNU6-722P, ENSG00000280116, SYP, ENSG00000230216, FOXP3, PPP1R3F, ENSG00000290184, ENSG00000286181, PAGE4, CLCN5, MAGED1, KDM5C, PHF8, SNORA11G, APEX2, PAGE5, UBQLN2,
ZXDB, MTMR8, MSN, EDA2R, YIPF6, ENSG00000289038, EFNB1, NALF2, FOXO4, ZMYM3, RHOG2P, ERCC6L, CHIC1, MAP2K4P1, ENSG00000277577, ENSG00000291306, RLIM, RNU6-332P, ARMCX3, ZMAT1, FOXN3P1, TCEAL8, TCEAL9, LL0XNC01-250H12.3, TCEAL1,
RBM41, PRPS1, ACSL4, ENSG00000289365, TMEM164, WDR44, DOCK11, IL13RA1, NKRF, ENSG00000289864, SEPTIN6, ENSG00000279601, UPF3B, RNF113A, NDUFA1, NKAP, ENSG00000282933, GLUD2, THOC2, ENSG00000232054, ENSG00000235189, ENSG00000225046, SLC25A14, PHF6, MOSPD1,
RTL8C, RTL8A, SMIM10L2A, INTS6L, INTS6L-AS1, CT45A1, MMGT1, SLC9A6, MAP7D3, HTATSF1, ATP11C, CD99L2, GABRE, CSAG1, MAGEA12, CSAG4, ZNF185, LOC105373373, ENSG00000260081, CCNQ, SLC6A8, ABCD1, PLXNB3, ENSG00000232725, SRPK3,
L1CAM, NAA10, TMEM187, TAFAZZIN, UBL4A, SLC10A3, FAM3A, G6PD, CMC4, BRCC3, MTCP1, VBP1, ZFY, ENSG00000290435, TXLNGY, BCORP1

Transcription factor: MNT (MAX network transcriptional repressor)
